apelin receptor binding
Homo sapiens, Gene Ontology annotations

Binding to an apelin receptor.

Identifier: GO:0031704
Synonyms: APJ receptor binding
Parent terms: is a neuropeptide receptor binding
Aspect: molecular function
Evidence codes: IDA direct assay; IEA electronic annotation; ISS sequence or structural similarity

Genes annotated directly (2):
- APELA (apelin receptor early endogenous ligand): enables, IDA PMID:28137936; IEA; ISS
- APLN (apelin): enables, IDA PMID:28137936; IEA
